# ephrin - ephrin receptor bidirectional signaling axis

Organism: Homo sapiens
Source: Rat Genome Database Pathway Ontology annotations
Evidence codes: EXP inferred from experiment; ISS sequence or structural similarity

Ephrins and their receptors constitute a bidirectional signaling pathway transducing forward signals through the receptors and reverse signals through the ephrins that influence the behavior of both interacting cells. The Eph/ephrin axis plays important roles in cell morphology, adhesion and migration. Its disruption has been implicated in several human cancers.

Genes annotated directly (2):
- EFNA1 (ephrin A1): EXP from PID; ISS PMID:12615978
- EFNB1 (ephrin B1): EXP from PID; ISS PMID:12139920

Genes annotated directly: EXP from PID (82):
ACP1, ARHGAP35, ARHGEF15, BCAR1, BLK, CBL, CDC42, CDK5, CRK, CRKL, CXCR4, DNM1, EFNA2, EFNA3, EFNA5, EFNB2, EFNB3, EPHA1, EPHA2, EPHA3, EPHA4, EPHA5, EPHA6, EPHA7, EPHA8,
EPHB1, EPHB2, EPHB3, EPHB4, FGA, FGB, FGG, FGR, FYN, GRB2, GRB7, GRIA1, HCK, HRAS, INPPL1, ITGA2B, ITGB3, ITSN1, KALRN, LCK, LYN, MAP2K1, MAP2K4, MAP3K7, MAP4K4,
MAPK1, MAPK3, MAPK8, NCK1, NCK2, NGEF, NRAS, PAK1, PIK3CA, PIK3CG, PIK3R1, PIK3R5, PIK3R6, PLCG1, PTPN13, PXN, RAC1, RAP1A, RAP1B, RASA1, RGS3, RHOA, ROCK1, RRAS, SRC,
SYNJ1, TF, TIAM1, VAV2, VAV3, WASL, YES1

Identifier: PW:0000322
Synonyms: eph/ephrin receptor bidirectional signaling axis
Parent terms: is a cell-cell signaling pathway
Child terms with annotated genes: altered ephrin - ephrin receptor bidirectional signaling pathway (4)
